# TASELISIB

Organism: Homo sapiens
Source: DGIdb

Targets (10):
- CCNE1 (cyclin E1): CIViC
- PIK3CA (phosphatidylinositol-4,5-bisphosphate 3-kinase catalytic subunit alpha): inhibitor; CIViC, ChEMBL, GuideToPharmacology, JAX-CKB, MyCancerGenome, OncoKB, TTD
- PIK3CB (phosphatidylinositol-4,5-bisphosphate 3-kinase catalytic subunit beta): inhibitor; ChEMBL, GuideToPharmacology
- PIK3CD (phosphatidylinositol-4,5-bisphosphate 3-kinase catalytic subunit delta): inhibitor; ChEMBL, GuideToPharmacology
- PIK3CG (phosphatidylinositol-4,5-bisphosphate 3-kinase catalytic subunit gamma): inhibitor; ChEMBL, GuideToPharmacology, TTD
- PIK3R1 (phosphoinositide-3-kinase regulatory subunit 1): inhibitor; ChEMBL
- PIK3R2 (phosphoinositide-3-kinase regulatory subunit 2): inhibitor; ChEMBL
- PIK3R3 (phosphoinositide-3-kinase regulatory subunit 3): inhibitor; ChEMBL
- PIK3R5 (phosphoinositide-3-kinase regulatory subunit 5): inhibitor; ChEMBL
- PTEN (phosphatase and tensin homolog): CIViC, JAX-CKB
